Glossoptosis
Homo sapiens, Human Phenotype Ontology gene annotations

Posterior displacement of the tongue into the pharynx, i.e., a tongue that is mislocalised posteriorly.

Identifier: HP:0000162
Synonyms: Lingual retraction; Retraction of the tongue
Parent terms: is a Abnormal tongue morphology

Genes with this phenotype in their diseases (35):
- KDM6B (lysine demethylase 6B): neurodevelopmental disorder with coarse facies and mild distal skeletal abnormalities (OMIM:618505, 1/1)
- COL11A2 (collagen type XI alpha 2 chain): Autosomal recessive otospondylomegaepiphyseal dysplasia (ORPHA:1427, occasional); Autosomal dominant otospondylomegaepiphyseal dysplasia (ORPHA:166100, frequent)
- POLR1D (RNA polymerase I and III subunit D): Treacher-Collins syndrome (ORPHA:861, occasional)
- EDN1 (endothelin 1): Auriculocondylar syndrome (ORPHA:137888, frequent); auriculocondylar syndrome 3 (OMIM:615706, 1/9)
- SOX9 (SRY-box transcription factor 9): Isolated Pierre Robin sequence (ORPHA:718, very frequent)
- COL2A1 (collagen type II alpha 1 chain): Spondyloepiphyseal dysplasia congenita (ORPHA:94068, occasional); Autosomal dominant otospondylomegaepiphyseal dysplasia (ORPHA:166100, frequent); Spondyloepimetaphyseal dysplasia congenita, Strudwick type (ORPHA:93346, frequent)
- GNAI3 (G protein subunit alpha i3): Auriculocondylar syndrome (ORPHA:137888, frequent); auriculocondylar syndrome 1 (OMIM:602483, 3/5)
- POLR1B (RNA polymerase I subunit B): Treacher-Collins syndrome (ORPHA:861, occasional)
- SLC35B2 (solute carrier family 35 member B2): leukodystrophy, hypomyelinating, 26, with chondrodysplasia (OMIM:620269, 1/2)
- MYMK (myomaker, myoblast fusion factor): Carey-Fineman-Ziter syndrome 1 (OMIM:254940); Carey-Fineman-Ziter syndrome (ORPHA:1358, frequent)
- MED16 (mediator complex subunit 16): Guillouet-Gordon syndrome (OMIM:621220, 1/1)
- RSPO2 (R-spondin 2): tetraamelia syndrome 2 (OMIM:618021, 1/7)
- NFIX (nuclear factor I X): Marshall-Smith syndrome (OMIM:602535)
- EDNRA (endothelin receptor type A): mandibulofacial dysostosis with alopecia (OMIM:616367, 1/4)
- AFF4 (ALF transcription elongation factor 4): Cognitive impairment-coarse facies-heart defects-obesity-pulmonary involvement-short stature-skeletal dysplasia syndrome (ORPHA:444077, occasional)
- TGDS (TDP-glucose 4,6-dehydratase): Catel-Manzke syndrome (OMIM:616145); Pierre-Robin sequence-Manzke dysostosis-clinodactyly of the index finger syndrome (ORPHA:1388, very frequent)
- PLCB4 (phospholipase C beta 4): auriculocondylar syndrome 2 (OMIM:614669, 5/11); Auriculocondylar syndrome (ORPHA:137888, frequent)
- TCOF1 (treacle ribosome biogenesis factor 1): Treacher-Collins syndrome (ORPHA:861, occasional)
- POLR1C (RNA polymerase I and III subunit C): Treacher-Collins syndrome (ORPHA:861, occasional)
- MYMX (myomixer, myoblast fusion factor): Carey-Fineman-Ziter syndrome (ORPHA:1358, frequent)
- FLNA (filamin A): Otopalatodigital syndrome type 2 (ORPHA:90652, frequent)
- PEX16 (peroxisomal biogenesis factor 16): peroxisome biogenesis disorder 8A (Zellweger) (OMIM:614876)
- AMOTL1 (angiomotin like 1): craniofaciocardiohepatic syndrome (OMIM:621192, 1/1)
- FIG4 (FIG4 phosphoinositide 5-phosphatase): Yunis-Varon syndrome (ORPHA:3472, occasional)
- VAC14 (VAC14 component of PIKFYVE complex): Yunis-Varon syndrome (ORPHA:3472, occasional)
- COL11A1 (collagen type XI alpha 1 chain): Autosomal dominant myopia-midfacial retrusion-sensorineural hearing loss-rhizomelic dysplasia syndrome (ORPHA:440354, frequent)
- NFASC (neurofascin): neurodevelopmental disorder with central and peripheral motor dysfunction (OMIM:618356, 1/1)
- BTK (Bruton tyrosine kinase): X-linked agammaglobulinemia (ORPHA:47, very frequent)
- RUNX2 (RUNX family transcription factor 2): Cleidocranial dysplasia (ORPHA:1452, occasional)
- COG1 (component of oligomeric golgi complex 1): COG1-congenital disorder of glycosylation (OMIM:611209, 1/2)
- RPL17 (ribosomal protein L17): Diamond-Blackfan anemia 22 (OMIM:621262, 1/10)
- SNRPB (small nuclear ribonucleoprotein polypeptides B and B1): cerebrocostomandibular syndrome (OMIM:117650); Cerebrocostomandibular syndrome (ORPHA:1393, frequent)
- RBM10 (RNA binding motif protein 10): TARP syndrome (ORPHA:2886, frequent); TARP syndrome (OMIM:311900, 1/2)
- CHD6 (chromodomain helicase DNA binding protein 6): Hallermann-Streiff syndrome (ORPHA:2108, frequent)
- HDAC9 (histone deacetylase 9): auriculocondylar syndrome 4 (OMIM:620457, 4/9)
